Disease: portal hypertension
Species: Xenopus laevis
Database: Alliance of Genome Resources disease annotations
Description: Abnormal increase of resistance to blood flow within the hepatic PORTAL SYSTEM, frequently seen in LIVER CIRRHOSIS and conditions with obstruction of the PORTAL VEIN.
Identifier: DOID:10762
Synonyms: Cruveilhier Baumgarten Syndrome; NCPH
Parent terms: is a hepatic vascular disease
Child terms with annotated genes: esophageal varix (2)
Evidence codes: IEA electronic annotation

Associated genes (16):
- arrb2.S (arrestin beta 2 S homeolog): marker via orthology, IEA based on ARRB2 (Hsa)
- prkcd.L (protein kinase C delta L homeolog): marker via orthology, IEA based on PRKCD (Hsa)
- tmem67.S (transmembrane protein 67 S homeolog): implicated via orthology, IEA based on TMEM67 (Hsa)
- prkcd.S (protein kinase C delta S homeolog): marker via orthology, IEA based on PRKCD (Hsa)
- f5.L (coagulation factor V (proaccelerin, labile factor) L homeolog): marker via orthology, IEA based on F5 (Hsa)
- cpeb4.L (cytoplasmic polyadenylation element binding protein 4 L homeolog): marker via orthology, IEA based on CPEB4 (Hsa)
- jak2.L (Janus kinase 2 (a protein tyrosine kinase) L homeolog): implicated via orthology, IEA based on JAK2 (Hsa)
- arrb2.L (arrestin beta 2 L homeolog): marker via orthology, IEA based on ARRB2 (Hsa)
- dguok.S (deoxyguanosine kinase S homeolog): implicated via orthology, IEA based on DGUOK (Hsa)
- avpr1a.S (arginine vasopressin receptor 1A S homeolog): marker via orthology, IEA based on AVPR1A (Hsa)
- avpr1a.L (arginine vasopressin receptor 1A L homeolog): marker via orthology, IEA based on AVPR1A (Hsa)
- dguok.L (deoxyguanosine kinase L homeolog): implicated via orthology, IEA based on DGUOK (Hsa)
- vash1.L (vasohibin 1 L homeolog): implicated via orthology, IEA based on VASH1 (Hsa)
- jak2.S (Janus kinase 2 (a protein tyrosine kinase) S homeolog): implicated via orthology, IEA based on JAK2 (Hsa)
- ren.S (renin S homeolog): implicated via orthology, IEA based on REN (Hsa)
- cpeb4.S (cytoplasmic polyadenylation element binding protein 4 S homeolog): marker via orthology, IEA based on CPEB4 (Hsa)

Further genes annotated to more specific terms (2):
- alb.L (albumin L homeolog)
- alb.S (albumin S homeolog)
